Dendritic cell, Skin, Cutaneous T cell lymphoma
Homo sapiens, CellMarker 2.0

Cell Ontology: CL:0000451
Papers: Oncostatin M can sensitize sensory neurons in inflammatory pruritus. Science translational medicine 2021 (PMID 34757808) | Immune cell topography predicts response to PD-1 blockade in cutaneous T cell lymphoma. Nature communications 2021 (PMID 34795254)
Tissue: Skin
Condition: Cutaneous T cell lymphoma

Marker genes (2):
- ITGAX (integrin subunit alpha X): experiment (PMID 34795254)
- CD1C (CD1c molecule): experiment (PMID 34757808)
